Organism: Xenopus tropicalis
Source: Alliance of Genome Resources disease annotations
Evidence codes: IEA electronic annotation

Associated genes (1):
- LOC105945135 (molybdopterin synthase catalytic subunit): implicated via orthology, IEA based on MOCS2 (Hsa), Mocs2 (Mmu), Mocs2B (Dme), nmrk-1 (Cel)

Disease: molybdenum cofactor deficiency type B
A molybdenum cofactor deficiency that has material basis in homozygous or compound heterozygous mutation in the MOCS2 gene on chromosome 5q11.
Identifier: DOID:0111163
Synonyms: combined deficiency of sulfite oxidase, xanthine dehydrogenase and aldehyde oxidase type B; MOCODB; MOCODB1; MOCOD type B; MOCS2-RELATED CONDITION; MOLYBDENUM COFACTOR DEFICIENCY B1
Parent terms: is a molybdenum cofactor deficiency
